Organism: Mus musculus
Source: MSigDB 2026.2.Mm, Mammalian Phenotype Ontology

Members (809):
Cisd3, Chrnb4, Ppp2r3a, Col24a1, Gjd4, Tfpi2, Ntaq1, Evc2, Tsnax, Coq3, Copb2, Akt1, Adipor2, Enpp1, Lpar4, Otud7a, Cldn11, Cdc20, Cyp27b1, Eya3, Tk2, Pacs2, Sh3d19, Gm7694, Mocs2,
Nek1, Padi1, Avpr1a, Nectin4, Nsun2, Ablim2, Bcat2, Arvcf, Ssx2ip, Mettl3, Dysf, Cav1, Camsap1, Nxn, Irf2bpl, Il1r2, Tmem240, Wdr37, Chsy3, Epha4, Eef1a2, Thra, Gdf5, Ect2, Dmd,
Emilin2, Lurap1, Ssh1, Tmem116, Htra2, Vcp, Edn2, Nodal, Gnrh1, Abcb9, Pgam2, Atp2b1, Camkmt, Cited4, Cstf3, Tubb4a, Sacs, Tex2, Armh4, Cep128, Syne2, Myom2, Rundc3a, Nacc1, Ccdc107,
Rps9, Tep1, Cib1, Ar, Apmap, Trim67, Cd59a, Timm23, Ptms, Parp1, Nrxn1, Dmgdh, Dag1, Chrne, Snx12, Gmnc, Anxa11, Armh3, Cpn1, Hoxc13, Trmt1l, Fyn, Ppm1n, Plau, Trpm6,
Fancd2, Slurp1, Kdm1a, Lrmda, Xbp1, Prepl, Dusp3, Ell2, Hectd3, Nkx1-1, Nucks1, Fbxo22, Cdkn3, Syngap1, Dync1li1, Ipo8, Golt1b, Rwdd3, Decr2, Selenop, Dst, Cbx2, Mecom, Micu1, Ppfibp2,
Nav1, Shisal2a, Spr, Lin54, Actmap, Nphp3, Cd86, Shank3, Brip1, Npc1, Sfxn5, Tedc2, Cttnbp2nl, Crym, Rxylt1, Clptm1l, Tmem131, Lpcat2, Ghrh, Abcd3, Map7d1, Olfml2b, Cacna1b, Bbs4, Oaz2,
Aldh1b1, Cdh13, Slc30a5, Tnfrsf11b, Kcnc3, Spry4, Gpc4, Tardbp, Cdk5, Tbc1d7, Acod1, Frrs1l, Sdf2l1, Nova1, Aff3, Defb14, Cox4i2, Ighmbp2, Sgcd, Hmgn3, Elmod1, Trdn, Pitx3, Bmpr1b, Cbarp,
Syap1, Ctf1, Aqp1, Mir34a, Snx14, Vegfa, Myoz1, Fbxo28, Ogdh, Trappc9, Muc3a, Sh3gl2, Myt1l, En2, Fbxo36, Sgms1, Tor1a, Zfp445, Tph2, Cycs, Ctsd, Rab18, Zfp469, Pus1, Ccdc122,
Myh1, Tmem175, Gabbr1, Magel2, Golga5, Ccr10, Eif2b5, Ndfip2, Stard9, Fhl1, Fa2h, Hottip, Neb, Rap1gds1, Lrrc4b, Dpf1, Slc17a5, Gpa33, Fbxw9, Galc, Prg4, Cep350, Sec31a, Hsp90aa1, Src,
Galnt17, Rab8a, D630045J12Rik, Nrdc, Xrcc5, Lsm1, Usp19, Efna5, Ube3b, Ptprr, Ctdsp1, Col6a2, Fgf10, Fgf4, Elp2, Foxb1, Nrcam, Lrrc3, Des, Gnb4, Fuca1, Wdfy1, Rabgap1, Papolg, Iqsec2,
Slc24a5, Rogdi, Htt, Lamc3, Eftud2, Dbi, Greb1, Fbn2, Ahcy, Eid2b, Mbip, Sema3a, Tnf, Maf, Adck2, Stx3, Thap1, Tenm4, Psip1, Ppp2r5c, Mstn, Acta1, Tmem50b, Egr2, Adgrg1,
Stmn2, Asb7, Gsg1l, Cgas, Pla2g6, Syn3, Rnaset2b, Fmr1, Mecp2, Cldn12, Unc79, Hsd17b4, Negr1, Setd5, Dtnbp1, Macroh2a2, Ccdc50, Cdon, Rbp1, Limch1, Ncs1, Sipa1l1, Dab1, Znhit2, Col1a1,
Spop, Col6a1, Acnat2, L1cam, Idua, Psg16, Orai1, Sgcg, Pdxp, Prom2, Alk, Nup35, Zmat5, Atp9a, Tnfrsf1b, Large1, Ago3, Fam114a1, Mybphl, Mbnl3, Kbtbd7, Tnks, Krt2, Stimate, Nsl1,
Slc17a2, Srbd1, Ints15, Acad11, Slc25a24, Nrbp1, Araf, Slc25a10, Ppig, Duox2, Smn1, Spats2, Scube3, Dlg4, Vps51, Tmem205, Fezf2, Cdh9, Phkb, Arhgdia, Klhl18, Wdr41, Cisd2, Sfxn1, Tfap2b,
Clip2, Cacng7, Dmp1, Art1, Pcx, Exoc3l2, Dicer1, Ercc4, Lmod3, Fgf14, Tnc, Stxbp5l, 2310022B05Rik, Prmt9, Wasf1, Comp, Orc1, Lgr5, Bcorl1, Gars1, Scgb1c1, Atp5po, Pcdha9, Rora, Ilf3,
Tusc2, Marchf6, Ppargc1a, Klrb1, Gyg1, Tmem174, Abi3bp, Mpz, Dnmt3a, Mrps5, Tacr3, Psd4, Traf6, Zfp84, Wdr24, Bcl2l11, Ccdc117, Akr1b8, Setdb2, Gas7, Zftraf1, Foxk2, Amigo2, Dbn1, Ccdc134,
Drc7, Pcyox1l, Slc12a6, Rhobtb3, Cdh11, Pdp1, Tafa1, Duoxa2, 3425401B19Rik, Scaper, Adamtsl5, Col1a2, Il17ra, Fnip1, Ift56, Kctd1, Map4, Vps9d1, Elfn1, Ap4e1, Gnb2, Flnc, Pofut4, Dtna, Cd2ap,
Tango2, Rhobtb2, Rnf10, Gria2, Tns1, Ldlr, Hal, Fam161a, Pierce1, Ints3, Adamtsl4, Ptpra, Syt7, Afmid, Myo6, Gpr153, Chsy1, Smarcd3, Smap1, Scyl1, Oscar, Trdmt1, Cap2, Col12a1, St6galnac3,
Nelfe, Pygm, Synj1, Ube2o, Stk35, Ltn1, Napb, Trp63, Tmem184b, Znhit1, Ndufa8, Taf5, App, Ireb2, Psen1, Hnrnph2, Sbspon, Trim29, Pianp, Hars2, Fam227b, Mir205, Ccdc85a, Arfgap3, Ak3,
Nfkbil1, Raver2, Sel1l3, Bicd1, Epm2a, C1ql4, Sh3tc2, Als2, Mypn, Fxr1, Scn4a, Tmie, Taok1, Tigd3, Mad2l2, Pik3c3, Fzd3, Mydgf, Dhx37, Chd7, Rab11fip5, Ackr3, Kndc1, Cox6b2, Nr2f1,
Htr3b, Dnajc5, Epb41l4a, Trim32, Ifi27, Slc5a7, Atp8b1, Cryab, Crebbp, Dcx, Emx1, Dpm1, Csmd3, Sars1, Mib2, Dnase1l2, Lpin1, Lyplal1, 4930447C04Rik, Ankrd52, Fars2, Ghitm, Cfap53, Sgca, Ky,
Serpina3i, A1cf, Plaa, Slc12a2, Ank, Ryr1, Cpe, Limk1, Rnf170, Gnao1, Dnm2, Rph3a, Ddah1, Dnaja1, Trit1, Shc4, Otub1, Tmem67, Krt1, Matr3, Slc18a3, Col6a3, Gal3st1, Pex1, Snrpn,
Ofcc1, Lats1, Srpk3, Bace1, Sod2, Fbxo41, Col16a1, Ric1, Alpl, Dusp8, Rnd3, Rps2, Gpr88, Bag3, Prkch, Mto1, Ubash3a, Cd300a, Clec3b, Dtl, 4921536K21Rik, Gamt, Ache, Mthfsl, Cnot10,
Mpdz, Aph1c, Kcna2, Pls3, Slc26a4, Gnas, Mettl18, Ltbp3, Sprr1a, Surf1, Espnl, Pcnx2, Litchi, Mybpc1, Thoc3, Neil2, Znfx1, Ergic1, Gaa, Minar2, Dync1h1, Nemf, Col4a1, Ccdc112, Chp2,
Slc39a10, Mtm1, Gt(ROSA)26Sor, Btbd9, Lhx6, Ap2b1, Usp14, Slc6a7, Dusp15, Gatm, Mrpl23, Rbmx, Cntf, Foxb2, Creg2, Hspb8, Ubxn7, Pbx4, Stim2, Rbm6, Pla2g10, Slc6a8, Taf13, Ssbp2, Btd,
Ccl25, Gria4, Fndc9, Rbfox3, Pth1r, Prxl2c, Cntnap1, Slc24a3, Slc22a17, Pde4c, Kcnb2, Lep, Atrn, Sox21, Bub1b, Mcu, Zscan12, Gbe1, Plod1, Timp2, Tubb2a, Iqch, Bbs5, Taco1, Ush1c,
Asnsd1, Cacna1a, Sh3tc1, Trex1, Pomk, Uchl1, Epb41l1, Zdhhc22, Itga8, Limd1, Pkmyt1, Xpnpep3, Mybpc2, Elmo1, Krt25, Mprip, Kif3b, Gan, Ppip5k2, Cfap276, Unc13a, Alg11, Mgat2, Tcf4, Cd55b,
Ccdc92, Gpr152, Cntn1, Tnfaip1, Hprt1, Pstpip2, Itpr1, Ube2a, Dnajb4, Sod1, Adpgk, Zfp106, Mcm4, Ttc7, Chchd10, Slc25a46, Fgd4, Mapk8ip2, Rab6b, Dop1b, Tex29, Ramp1, Acsbg2, Scn8a, Ndrg1,
Lrig3, Klb, Palmd, Ncf2, Bdkrb1, Chst14, Abhd15, Tpp1, Kif14, Slc17a1, Pole3, Ropn1l, Tsen54, Nt5dc2, Zfp202, Th, Htr2c, Stim1, Clcn1, Arid1b, Mrps15, Cttnbp2, Cd55, Cacna1s, Tmem45a,
Noxa1, Casq1, Tent5c, Pitx2, Serac1, Ank3, Mbd5, Camk2b, Pcdh9, Edc4, Pla2g4e, H3f3a, Hdgfl3, Sp9, Cd200, Gtf2ird1, P3h1, Spred1, Mcoln1, Slc20a2, Ik, Grm1, Fam222a, Slc27a6, Dennd4b,
Nadsyn1, Frmd5, Myh4, Trak1, Fam83h, Akna, Pi4k2a, Pmp22, Crebzf, Frmpd1, Pura, Hsd11b2, C1qc, Kcnk16, Eif4b, Luc7l3, Baiap2l2, Lag3, Slc25a42, Polq, Polr1d, Musk, Acox1, Slc33a1, Dhcr7,
Dock3, Aasdhppt, Klhl31, Abca2, Tm2d3, Vps54, Clp1, Arhgap26, Patl1, Tnrc6b, Agl, Gjb1, Prdm10, Msantd1, Wdr47, Ptprd, Lmna, Kel, Pycr2, Arx, Lbr, Park7, Phldb1, Gh, Syne1,
Slc30a4, Kcnj10, Aspa, Sall3, Spata7, Aak1, Zmpste24, Fbxo47, Borcs7

Set: MP_ABNORMAL_PHYSICAL_STRENGTH
altered ability of an organism to exert force on physical objects or of the body to support its load
Exact source: MP:0004262
